Disease: spinocerebellar ataxia type 42
Species: Homo sapiens
Database: GenCC gene-disease validity submissions
Identifier: MONDO:0014776

Genes (1):
- CACNA1G (calcium voltage-gated channel subunit alpha1 G): strong (autosomal dominant, Ambry Genetics); moderate (autosomal dominant, Ambry Genetics); strong (autosomal dominant, Genomics England PanelApp); definitive (autosomal dominant, Illumina) PMID:26456284 PMID:29878067; 3 more
